Set: prefoldin
Species: Homo sapiens
Database: Harmonizome dataset GeneRIF Biological Term Annotations
Set type: biological term
Association: gene-biological term associations from literature-supported statements describing functions of genes
Measurement: association by literature curation

Genes (8):
- CCDC30 (coiled-coil domain containing 30)
- CCT6B (chaperonin containing TCP1 subunit 6B)
- HDAC1 (histone deacetylase 1)
- HLA-G (major histocompatibility complex, class I, G)
- PFDN1 (prefoldin subunit 1)
- PFDN2 (prefoldin subunit 2)
- PFDN5 (prefoldin subunit 5)
- TXNDC9 (thioredoxin domain containing 9)
